# Butylphthalide

Organism: Homo sapiens
Source: Probes & Drugs

Targets (8):
- GRIN2D (glutamate ionotropic receptor NMDA type subunit 2D): biochemical pActivity 7.83
- GRIN3A (glutamate ionotropic receptor NMDA type subunit 3A): biochemical pActivity 7.83
- GRIN1 (glutamate ionotropic receptor NMDA type subunit 1): biochemical pActivity 7.83
- GRIN3B (glutamate ionotropic receptor NMDA type subunit 3B): biochemical pActivity 7.83
- KCNK2 (potassium two pore domain channel subfamily K member 2): biochemical pActivity 7.22
- GRIN2B (glutamate ionotropic receptor NMDA type subunit 2B): biochemical pActivity 7.83
- GRIN2C (glutamate ionotropic receptor NMDA type subunit 2C): biochemical pActivity 7.83
- GRIN2A (glutamate ionotropic receptor NMDA type subunit 2A): biochemical pActivity 7.83
